# ZNF732 (zinc finger protein 732)

Organism: Homo sapiens
Source: ChEA3, ARCHS4 co-expression library
Content: the 300 genes whose expression follows the factor's most closely across public RNA-seq samples

Co-expressed genes (300):
OR52E4, MTCO2P32, HIGD1AP15, MS4A13, CRIPTO, L1TD1, TXNRD3, TERF1, TRIM71, ZFP42, USP44, NR6A1, PHC1, HELLS, DNMT3B, AASS, POLR3G, MSH2, DAZ2, OR14A2, ABHD12B, DDX18P5, CNMD, SALL4, SINHCAF,
LIN28A, NANOG, DPPA4, ZNF45, SLC7A3, VRTN, KRTAP21-3, BNIP3P17, NPM1, SLC16A1, G3BP1, ANKRD18CP, C13orf42, HHLA1, SEPHS1, UGP2, PAICS, BCAT1, APELA, DLGAP5, IDH1, WDHD1, GAREM1, AK4, LDHB,
SKIL, CD24, NASP, NLGN4X, BRCA2, MAD2L1, SNRPN, VASH2, IGF2BP3, PRDM14, CSE1L, RBPMS2, LIN28B, JADE1, SEMA6A, XRCC5, SALL2, DNA2, VSIG10, IGHVIII-47-1, SET, PSAT1, ESRP1, JARID2, MSH6,
HSP90AB1, BEND3, ZSCAN10, ZIC2, LIPT1P1, HSPD1, HMGB3, ENAH, DCP2, SKA3, PSIP1, CECR2, BUB1B, FZD7, LSM12, CXADR, TTK, CRIPTO3, SUPT16H, EPHA1, IGF2BP1, SSB, NAE1, EIF4E, ACVR2B,
PODXL, QSER1, NUP107, MMS22L, GULP1, THOC1, AADAT, ZNF93, HLA-DPB2, GINS1, CYP2S1, RAN, VRK1, ADAMTS19, CHEK1, PAWR, H2AZ1, MDN1, CLDN6, TET1, RRAS2, RPL39L, ORC1, ZNF649, CENPU,
GPR176, ZNF121, IPO5, DNMT3A, LRRN1, HMGB1, NANOGP8, MCM3, BUB1, FRAS1, CCNB1, LRRK1, TMEM167A, ANP32E, BLM, KIF20B, BEND7, DCAF13, KIF23, ADH5, MORF4L1, SMC3, BAG4, ZIC3, MYH10,
PSMA2, ZNF826P, CPSF3, NAA15, PRPF40A, CDC6, PARPBP, CBX5, KRT18P61, RAD51AP1, LRP6, DEPDC1B, PHC1P1, GJC1, BARD1, ILF2, ANOS1, TENT5B, TERF1P5, DTL, ZNF518A, NKX1-2, ZNF281, DNAJA2, CCNG1,
CENPE, HNRNPA1, ELOVL6, TRIM59, NUP35, NLN, ZWILCH, PRDX3, WNK3, GRID2, TMTC3, WWC2, PPAT, GPC4, SRP9, GGCT, PPP2R1B, ZNF850, MTA3, GINS2, DDIAS, KRTAP20-2, USP9X, HMMR, ROR1,
GMNN, ERCC6L, ATP11C, ZNF90, PAFAH1B2, POU5F1, TDRD5, LARS1, THRAP3, NUDT15, HNRNPA2B1, ACAA2, GTF2E1, ASPM, NAP1L1, H1-1, ZNF876P, RIF1, CCDC138, CNTLN, SMC2, MAK16, CHST4, CCNC, GDI2,
DSCC1, B3GNT7, EEF1E1, PTPRG, PSMA3, SPDL1, FDFT1, HAUS1, CDCA2, LRAT, SMARCC1, CCNB2, ZCCHC3, KPNA2, MCM10, RAD54B, DESI2, N4BP2, ZNF589, TLK1, GLDC, CCT8, TCF7L1, SLC39A10, CDCA7L,
HTR7, NDC1, GCNT2, LAPTM4B, SLC9A3P2, GABRB3, TARS1, USP28, HDAC2, PSMB5, ZNF286A, CDC123, CLN8, DCPH1, HAUS6, ZIC5, TRIML2, RCC2, NDC80, SRSF3, MIS18A, ZNF92, EIF2S3, WDR75, TSR1,
GJA1, MFAP2, TEAD2, CDC25C, NUP43, ECT2, SAAL1, RFC3, OTX2, HNRNPC, CEBPZ, SLC2A3, SUMO1, SUV39H2, USO1, ARID3B, MRPL42, CDC7, CENPN, ZNF215, ZNF770, CDK7, PIMREG, ZGRF1, TMPO
